Organism: Homo sapiens
Source: Harmonizome dataset HMDB Metabolites of Enzymes
Set type: metabolite
Association: protein-metabolite associations by manual literature curation
Measurement: association by literature curation

Genes (120):
- DGAT2L6 (diacylglycerol O-acyltransferase 2 like 6)
- ROCK1 (Rho associated coiled-coil containing protein kinase 1)
- PNLIP (pancreatic lipase)
- PRKCE (protein kinase C epsilon)
- PITPNM1 (phosphatidylinositol transfer protein membrane associated 1)
- DAGLA (diacylglycerol lipase alpha)
- DEF8 (differentially expressed in FDCP 8 homolog)
- GMIP (GEM interacting protein)
- TNS2 (tensin 2)
- PRKD1 (protein kinase D1)
- PRKCA (protein kinase C alpha)
- CHN1 (chimerin 1)
- PLCD4 (phospholipase C delta 4)
- KSR2 (kinase suppressor of ras 2)
- PRKCB (protein kinase C beta)
- PLEKHM3 (pleckstrin homology domain containing M3)
- PNPLA2 (patatin like domain 2, triacylglycerol lipase)
- MOGAT2 (monoacylglycerol O-acyltransferase 2)
- STAC (SH3 and cysteine rich domain)
- PLEKHM1 (pleckstrin homology and RUN domain containing M1)
- PLCG2 (phospholipase C gamma 2)
- PNPLA4 (patatin like domain 4, phospholipase and triacylglycerol lipase)
- PNLIPRP3 (pancreatic lipase related protein 3)
- PRKCG (protein kinase C gamma)
- PLPP2 (phospholipid phosphatase 2)
- PRKCH (protein kinase C eta)
- ARHGEF2 (Rho/Rac guanine nucleotide exchange factor 2)
- RASGRP2 (RAS guanyl releasing protein 2)
- PLEKHM1P1 (pleckstrin homology and RUN domain containing M1 pseudogene 1)
- ARAF (A-Raf proto-oncogene, serine/threonine kinase)
- PLCD1 (phospholipase C delta 1)
- TRPC6 (transient receptor potential cation channel subfamily C member 6)
- ARHGAP45 (Rho GTPase activating protein 45)
- DGKD (diacylglycerol kinase delta)
- MYO9B (myosin IXB)
- CEL (carboxyl ester lipase)
- DGKQ (diacylglycerol kinase theta)
- PNPLA3 (patatin like domain 3, 1-acylglycerol-3-phosphate O-acyltransferase)
- AWAT2 (acyl-CoA wax alcohol acyltransferase 2)
- PLCH1 (phospholipase C eta 1)
- BRAF (B-Raf proto-oncogene, serine/threonine kinase)
- PLCB3 (phospholipase C beta 3)
- PNLIPRP1 (pancreatic lipase related protein 1)
- DGKE (diacylglycerol kinase epsilon)
- DGKB (diacylglycerol kinase beta)
- TRPC3 (transient receptor potential cation channel subfamily C member 3)
- DGKZ (diacylglycerol kinase zeta)
- PDZD8 (PDZ domain containing 8)
- PLCB4 (phospholipase C beta 4)
- MOGAT3 (monoacylglycerol O-acyltransferase 3)
- ARHGAP29 (Rho GTPase activating protein 29)
- RASSF5 (Ras association domain family member 5)
- TRPC7 (transient receptor potential cation channel subfamily C member 7)
- VAV3 (vav guanine nucleotide exchange factor 3)
- PLCB2 (phospholipase C beta 2)
- RASSF1 (Ras association domain family member 1)
- RAF1 (Raf-1 proto-oncogene, serine/threonine kinase)
- PLPP1 (phospholipid phosphatase 1)
- DGKH (diacylglycerol kinase eta)
- CDC42BPA (CDC42 binding protein kinase alpha)
- RASGRP3 (RAS guanyl releasing protein 3)
- SNTG1 (syntrophin gamma 1)
- STAC2 (SH3 and cysteine rich domain 2)
- UNC13B (unc-13 homolog B)
- PGS1 (phosphatidylglycerophosphate synthase 1)
- AGK (acylglycerol kinase)
- PLCG1 (phospholipase C gamma 1)
- PNLIPRP2 (pancreatic lipase related protein 2 (gene/pseudogene))
- PRKCZ (protein kinase C zeta)
- AKAP13 (A-kinase anchoring protein 13)
- RAPGEF2 (Rap guanine nucleotide exchange factor 2)
- AWAT1 (acyl-CoA wax alcohol acyltransferase 1)
- PRKD2 (protein kinase D2)
- DAGLB (diacylglycerol lipase beta)
- PLCH2 (phospholipase C eta 2)
- CHN2 (chimerin 2)
- DGKK (diacylglycerol kinase kappa)
- RACGAP1 (Rac GTPase activating protein 1)
- PLPP3 (phospholipid phosphatase 3)
- SGMS1 (sphingomyelin synthase 1)
- KSR1 (kinase suppressor of ras 1)
- LIPE (lipase E, hormone sensitive type)
- PLCD3 (phospholipase C delta 3)
- STAC3 (SH3 and cysteine rich domain 3)
- SGMS2 (sphingomyelin synthase 2)
- CDC42BPG (CDC42 binding protein kinase gamma)
- LIPG (lipase G, endothelial type)
- GAL3ST1 (galactose-3-O-sulfotransferase 1)
- RASGRP4 (RAS guanyl releasing protein 4)
- PLCZ1 (phospholipase C zeta 1)
- PLCB1 (phospholipase C beta 1)
- UNC13C (unc-13 homolog C)
- PCYT1A (phosphate cytidylyltransferase 1A, choline)
- VAV1 (vav guanine nucleotide exchange factor 1)
- ARHGEF28 (Rho guanine nucleotide exchange factor 28)
- CDIPT (CDP-diacylglycerol--inositol 3-phosphatidyltransferase)
- PLCE1 (phospholipase C epsilon 1)
- LPL (lipoprotein lipase)
- DGAT1 (diacylglycerol O-acyltransferase 1)
- RASGRP1 (RAS guanyl releasing protein 1)
- CDC42BPB (CDC42 binding protein kinase beta)
- DGKA (diacylglycerol kinase alpha)
- LIPC (lipase C, hepatic type)
- MYO9A (myosin IXA)
- PRKCI (protein kinase C iota)
- CHPT1 (choline phosphotransferase 1)
- DGAT2 (diacylglycerol O-acyltransferase 2)
- CDS2 (CDP-diacylglycerol synthase 2)
- VAV2 (vav guanine nucleotide exchange factor 2)
- PRKCQ (protein kinase C theta)
- PRKCD (protein kinase C delta)
- LIPF (lipase F, gastric type)
- MOGAT1 (monoacylglycerol O-acyltransferase 1)
- DGKI (diacylglycerol kinase iota)
- ROCK2 (Rho associated coiled-coil containing protein kinase 2)
- CIT (citron rho-interacting serine/threonine kinase)
- DGKG (diacylglycerol kinase gamma)
- UNC13A (unc-13 homolog A)
- PRKD3 (protein kinase D3)
- CDS1 (CDP-diacylglycerol synthase 1)

Gene set: DG(22:4(7Z,10Z,13Z,16Z)/24:1(15Z)/0:0)
Link: http://www.hmdb.ca/metabolites/HMDB07703
